Organism: Caenorhabditis elegans
Source: WormEnrichr library Phenotypes WormBase 2018
Set type: genes associated with a phenotype

Genes (20):
- acy-4 (adenylate cyclase)
- car-1 (Protein LSM14 homolog car-1)
- cpb-1 (Cytoplasmic polyadenylation element-binding protein 1)
- dab-1 (PID domain-containing protein)
- dhc-1 (Dynein heavy chain, cytoplasmic)
- fem-2 (Protein phosphatase fem-2)
- fog-2 (F-box domain-containing protein)
- goa-1 (Guanine nucleotide-binding protein G(o) subunit alpha)
- gsa-1 (Guanine nucleotide-binding protein G(s) subunit alpha)
- hpl-2 (Chromobox protein homolog hpl-2)
- inx-14 (Innexin-14)
- inx-22 (Innexin)
- kin-1 (cAMP-dependent protein kinase catalytic subunit)
- kin-2 (cAMP-dependent protein kinase regulatory subunit)
- mei-1 (Meiotic spindle formation protein mei-1)
- moe-3 (CCCH-type zinc finger protein moe-3)
- oma-1 (CCCH-type zinc finger protein oma-1)
- oma-2 (CCCH-type zinc finger protein oma-2)
- Y47G6A.25 (uncharacterized protein)
- ZK909.7 (ncRNA)

Gene set: oocyte meiotic maturation variant WBPhenotype:0000105
